intestine smooth muscle contraction
Danio rerio, ZFIN single-gene phenotypes, by affected structure or process

A process in which force is generated within smooth muscle tissue, resulting in a change in muscle geometry. This process occurs in the intestine. Force generation involves a chemo-mechanical energy conversion step that is carried out by the actin/myosin complex activity, which generates force through ATP hydrolysis. The intestine is the section of the alimentary canal from the stomach to the anal canal. It includes the large intestine and small intestine.

Identifier: GO:0014827
Parent terms: is a phasic smooth muscle contraction; is a gastro-intestinal system smooth muscle contraction
Aspect: biological process

Genes whose perturbation gives this phenotype (3):
- acta2 (actin alpha 2, smooth muscle): (arrested) TU + MO1-acta2 ZDB-PUB-100702-14
- med24 (mediator complex subunit 24): (decreased frequency) med24<w24/w24> ZDB-PUB-151222-17
- myh11a (myosin, heavy chain 11a, smooth muscle): (arrested) TU + MO1-myh11a ZDB-PUB-100702-14
